Organism: Homo sapiens
Source: Harmonizome dataset CTD Gene-Disease Associations
Set type: disease
Association: gene-disease associations by manual literature curation
Measurement: association by literature curation

Genes (1574):
NPY2R, CNR1, ADCY1, ADCY8, CCKBR, CHRNA5, CHRNA6, CHRNA7, FOS, MAPK3, MAPK1, DRD2, ADORA1, HCRT, OPRK1, HTR2C, CHRM5, MMP9, NOS2, ARL6IP5, NPY, CHRNB2, CHRNB4, BDNF, CREB1,
NPTX2, AVP, GRIN2A, GNAS, PNOC, CRP, CRH, PER3, PER2, PER1, GNAO1, REN, GRIA2, GRIA1, OPRL1, PRL, OPRD1, HCRTR1, SLC6A1, SLC6A4, IFNA2, HRH2, HRH1, GNAI1, POMC,
TACR1, ADORA2A, FAAH, CYP3A4, SLC22A2, TNF, CASP3, BCL2, BAX, CAT, KCNH2, ABCB1, CYP2D6, TH, IL6, DRD1, VEGFA, EGR1, AGT, JUN, AKT1, NPPA, OPRM1, PENK, EDN1,
GFAP, IL1B, NR3C1, TGFB1, RELA, NFKB1, FOSB, CYP1A2, GABRA1, IFNG, PTGS2, SOD2, CCL2, SOD1, GSK3B, TAC1, LEP, MAPK8, GABRG2, HMOX1, COMT, CYP2E1, CYP2C19, DRD3, FAS,
LHB, JUNB, CTNNB1, NFKBIA, CASP7, SLC22A1, TP53, IGF1, SLC6A3, CYP3A5, IL1A, DDIT3, CYP2C9, HMGCS1, GAD1, HTR1A, HTR2A, CXCL8, PDYN, ADRB1, CCND1, DUSP1, NUPR1, ARC, INS,
IL10, FGF2, SREBF1, ICAM1, BCL2L1, GAL, NOS3, HOMER1, IL2, PLAT, CYP2B6, APP, NPPB, CALCA, EGFR, MPO, CYP1A1, MMP2, CASP9, VCAM1, ABCB11, GRIN2B, ACHE, CASP8, GNAI2,
ADRB2, MAOA, IL4, CAMK2A, CDKN1A, STAT3, GH1, ASNS, GABRB2, NGF, GSTP1, PPARG, CXCL1, TRH, RGS2, MAOB, TIMP1, PARP1, ABCC3, SERPINE1, COL1A1, NR1I2, ACTA2, ADIPOQ, MYC,
OXT, HSP90AA1, CYP2C8, NTRK2, PPP1R1B, TFRC, CDKN1B, FSHB, GABRA4, DBH, NOS1, STAR, CAV1, NR1I3, GABRB3, FASN, KCNJ3, HSD11B2, MAPK14, FASLG, PRKCA, CYCS, FOSL2, DUSP6, EGR2,
HSPA5, ALDH1A1, INHBE, CES2, NR4A1, ABCG2, UGT2B17, HSD11B1, LPL, ATP2A2, MTOR, FMO1, CAMK4, CTSD, SLC2A3, DDC, TAGLN, CEBPB, UGT1A1, GDPD3, PPARGC1A, SLC22A7, FABP1, SERPINA3, DEPP1,
ABCC2, KCNJ6, GPX1, PPARA, GDNF, SULT1A1, BAD, CDK5, TNFSF10, GSTM1, IL12B, ATF3, SLC22A3, CX3CL1, TIMP2, CXCL10, BNIP3, NR3C2, NFE2L2, EIF4EBP1, MBP, MYH7, PRLR, PRKCD, CP,
SGK1, SNCA, IL12A, SCD, CCL5, CCK, ALB, IGFBP1, CD36, NR0B2, GAPDH, CDK4, IL5, CYP1B1, FN1, WIPI1, DDIT4, VIM, SERPINB1, EDNRB, SLC2A4, GRIN1, PLA2G4A, PRKCB, CCNA2,
GABRA6, EPO, ABCC1, SLC2A1, MMP13, SDC4, F3, RAC1, HMGCR, SLC22A5, E2F1, NTS, PRKACA, HSPA1A, MMP7, G6PD, ATF4, HSPB1, HNF4A, CKB, CREM, ANGPTL4, STAT1, DRD4, GAD2,
SCARB1, HIF1A, XDH, JUND, MAP1B, IGF1R, SPP1, PDGFRB, NR1D1, LSS, PPP1R15A, COL3A1, CYP2A6, GSTM2, TNFRSF1A, SIGMAR1, PTGS1, SRC, MAPK9, GUCY1B1, EGF, PLCD4, COL1A2, MAP2K1, GABRB1,
GRM5, HTR3A, MKI67, GAP43, HPN, MMP1, CCN2, THBS1, RGS4, KCNA1, INHA, F2, ABCC4, UBC, PCNA, CTSL, ELK1, ACACA, SLC22A4, GCLC, MT1A, TLR4, RELN, MAP2, ASS1,
GJA1, GSR, KDR, GPT, UGT1A6, CXCL2, HERPUD1, CFLAR, IGFBP5, CLU, HSD3B2, TSHB, CD14, GABRA2, KLF4, TAT, LDLR, FNDC4, HTR2B, UCP2, MCL1, ADRA2A, SERPINI1, GRM1, CCL3,
FOSL1, XIAP, DNAJB9, TGFB2, SDC2, ME1, MSMO1, SCG2, CRHR1, CALM1, ODC1, ALDH2, SLC30A1, GLUL, SLC6A2, GABBR1, INSR, ST13, PCK1, GPX2, NREP, INHBA, CES1, CALB1, WARS1,
JAK1, CYP11A1, CCND2, IL18, CASP4, GBP2, TRIB3, CEBPA, CTSB, POR, APOE, MAPT, VLDLR, HDC, ACTB, MAP2K2, ID2, CPT1A, TF, BID, BIRC5, GABRD, NUCLEOLIN, SLC1A4, G6PC1,
CCND3, NEFH, RAMP2, CDK1, HMGB2, SLC1A2, AP1S1, AKR1C3, ATP6V1B2, GADD45A, ADRB3, CAPN2, SLC18A2, AIFM1, CEBPD, TXNRD1, BAK1, CALR, CSRP3, ADRA2C, TIMM10B, CRY1, DKK1, CASP1, PRKCE,
EGR3, WNT5A, LPIN1, CRYAB, EEF1A1, MAP1LC3B, APOA1, NQO1, POU5F1, PTK2, EPHX2, BBC3, PFN2, PPP3CA, GCH1, CYBB, HGF, TAAR1, ATP5F1B, CASP12, PDIA3, FKBP5, AR, CYP17A1, ACP5,
BCHE, TNC, TSPO, RRM2, IRS1, SYNE1, HSF1, GSK3A, ATP1A1, GAST, ASAH1, GRIN2C, TJP1, IGFBP2, MMP3, SPARC, MGST1, BMAL1, SLC6A6, ACSL6, FADS2, GCLM, PRKCZ, PDE4B, EPHX1,
MDM2, PLCB1, CDK2, COL2A1, HBEGF, G0S2, FOXO1, IL2RA, UCP1, GTPBP2, HSPA8, ATF2, TGFBR2, GPAT3, LXN, SOCS3, SREBF2, RASD1, CFTR, CDH1, SELE, TNFSF11, PRKACB, LOXL1, ABAT,
PF4, NAMPT, CHRNA4, CASP6, COX6C, HPGD, S100A8, IKBKB, STMN1, ADIPOR2, DBP, PDLIM7, GOT2, AFMID, COL4A1, RB1, EIF2AK3, XBP1, REEP6, TDO2, HSPE1, DUT, MYH6, CDKN1C, GSTO1,
PLLP, TK2, RAF1, CYBA, SMC2, CD151, KCND2, CYB5A, SLC1A5, ERN1, S100B, VDAC1, KNG1, LEPR, MMP14, JAK2, TGFA, BACH1, CHUK, MAP2K6, CDKN2C, KCND3, HRAS, ABCA1, APOB,
HMGCS2, SLC27A2, ACTA1, PLD1, FABP3, BCL2L11, ADCY5, SYN1, ARRB1, HPS1, LBP, ORM2, ARRB2, RGS8, SOD3, BMP4, PIM1, FDFT1, FOXO3, INMT, NFE2L1, FABP4, SQLE, CTSK, EIF5,
AHR, PHB1, DHCR24, ALPP, PDE10A, ACTG2, PDK4, PRIM2, ANXA3, SST, LOX, ACOX1, SQSTM1, KLF9, GCK, IFIT1, S100A9, MIF, MRAP, DLG4, GRIK2, COL7A1, CCNB1, PTGDS, EFNA1,
CCR5, MEP1B, INSIG1, GPX3, ESR1, HSPB6, RELB, INSIG2, PFKFB3, GSTA1, PCSK6, MKNK2, CARS1, SPSB1, ARHGAP45, EYA2, GPR88, ALPL, GRK6, TSC22D3, KCNJ5, SLC1A1, SLC25A20, PPP2CA, CALM2,
ALDOA, FGF1, TMEM125, NPVF, UGDH, PDIA6, HIGD1A, ITPR1, ERP29, PNPLA2, NRP1, PKM, SLC10A1, LAMB1, GRB14, PPP1R2, GNAI3, ENO1, ABCG1, TNFRSF11B, ACACB, TRHR, HPCA, CLIC3, SLC40A1,
ACADM, SLC23A2, KCNN2, IGFBP3, ASPA, SARS1, NDUFA5, FAM107A, CDH2, GOT1, IRS2, LDHB, SIRT1, ADM, BTG2, GSTM3, SLCO2B1, AGTR2, DCXR, SLCO2A1, PCBP4, EFNB3, GSTA2, DIPK1C, PROSER3,
TSC22D1, AGTR1, ANXA5, PHGDH, PHYH, HDAC2, PVALB, ADCK2, CDC42, NCF2, VCAN, C3, GADD45B, ALAS1, SLC16A1, YARS1, IVNS1ABP, DCAF8, GABRE, ARPC4, BAG3, UCHL1, PSAT1, PRKAA1, CD44,
SLC7A5, AADAT, CYP19A1, RORA, CYP4B1, SDC1, SLC2A5, B3GALNT2, ATP1B1, CCN1, CLPX, JADE1, MTHFD2, PPL, ATP1A2, NES, TNFAIP2, CAPN1, SULT2A1, IGF2, KRT8, ABCC12, SLC38A4, CACNA1D, NSF,
NFKBIZ, STAT5A, ANXA1, CYP4A11, FADD, ADRA1B, MGLL, ELF3, IDH3A, PRKCSH, ATOSA, TOMM70, HPCAL4, RAD17, CYP7A1, SLC11A2, AFP, SLC75A1, ACP6, CAMK2D, AKR1D1, CXCL5, UNG, UGT2B7, HTR1B,
PDGFA, BMP7, FKBP4, DMAC2L, ATP5F1D, LMO7, GFRA2, ELOVL2, ACLY, TGFB3, NINJ1, TMEM97, CREBBP, SNTG2, F10, CD74, ERRFI1, HSPA1B, ENC1, PLK2, NFKB2, LITAF, RGCC, RORC, LRRFIP1,
H2AX, GRIK5, CASP2, TUBB, DGAT2, GPAM, NDRG1, PEBP1, RPS6KA3, CAMKK2, RHEB, STIP1, AKR7A3, BHLHE40, GSN, CAMK2B, MALAT1, NCF1, BDKRB1, ORM1, WNT5B, RASGRF1, IRF2, ELMOD3, MAFF,
SERPINA6, RASGRP1, GARS1, ALDH18A1, CSNK2A1, SERPINF1, SFTPB, SLC39A8, PSMC5, CDC6, RSPRY1, ACBD7, NGFR, PCK2, DSP, STAT6, RPA2, SOX11, SLC25A4, DUSP8, SLC17A6, UBTF, EIF2B4, KLF5, SPHK1,
STC2, ADAMTS1, FYN, NOX4, B2M, NOP53, G6PC3, SRPX2, TEX261, CGA, AKT2, VIP, PRKAR2B, GCNT2, CACNA2D1, OGA, DHCR7, SMAD3, FLRT2, COL15A1, WFS1, PIM3, CD55, TMPO, ADRA1A,
PLCG1, ALDOC, FDPS, NR2F2, TFPI, CHEK1, RHOA, OTC, SLC5A3, NEDD4, GAS6, PLG, EFL1, ARNT, NR5A2, HSPA1L, GLUD1, ZFP36, OPA1, ARHGAP5, EZR, IL33R, GPC1, ATM, RPL6,
CBR1, DDAH1, ECHS1, GUCY1A1, SOCS2, GATA3, SC5D, SESN2, NFIL3, CCNG1, GSTT1, BLOC1S6, DNAJC15, F2R, CHRNA3, GPD1, GRN, HADH, CEACAM1, TTLL11, RNF183, KYAT1, PRODH, NME2, STAT2,
ACE, TXN, CPN1, OMD, PRPS1, SLC20A2, PPP1R1A, HES5, NCALD, TRIM63, NR4A2, PGD, EGLN3, IER3, ENTPD5, FOXQ1, PTN, HPSE, KCNA4, PREB, NAP1L5, SH3GL3, SLC6A18, BICD2, PHKA2,
LTF, MT-CO1, CISH, OLR1, RPS6KB1, ALAD, SLC22A6, FGFR2, UCK2, SLC25A13, PCP4L1, DPP4, NOCT, CCT2, PIGA, WNT4, VCL, NDRG2, PLEKHG1, AKR1C1, PDE8B, DHFR, ULK2, STRIP2, TLCD4,
PRPF38B, SLK, GNB2, GALM, PLP1, KRT23, HINT1, ST3GAL6, EDN3, IHH, RAB31, SYP, HELLS, TGIF1, DNAJA1, FABP5, SLC3A2, CDKN2B, NT5E, MCM7, GADD45G, HSD17B10, ADCYAP1, NTSR1, TOP2A,
HTR6, CYP7B1, CBLL1, SH3YL1, HAX1, FPR1, SLC29A1, FOLR1, E2F8, RBL2, CCNE1, SOWAHA, THUMPD1, PRELID3B, FZD5, TANK, CHGA, PHIP, CYP27A1, GHR, PLK4, CFD, GATA4, SELL, MAP1A,
ABCB9, AP2B1, COPB2, ARPP21, EFNA5, BET1L, CLUL1, CACFD1, GNA12, ACBD3, FOXP1, PSMC4, ACSL5, GLRX, FCGR2B, CYP24A1, S100A4, EHHADH, HSPA9, DCAF6, GLB1L, LYPD6, CBLN1, HDAC1, SMAD2,
TKT, CHAC1, ENPP2, PDGFB, FAT1, DCLK1, LMCD1, PRKAA2, KIFC3, PXMP4, EZH1, NRXN3, TNK2, RALGPS2, PRPSAP1, RPL5, PPM1B, PPP2R2A, ELOVL3, ETFDH, BTG1, NCOA1, ARG1, TTR, PSEN1,
MYL9, MT2A, CLK1, TNFAIP3, RUNX2, SELENOP, PLIN2, HSPD1, SLC22A9, RXRA, GRINA, NOG, KCNK1, TOMM20, DPYSL3, UBE2B, GLS2, ABCC6, LIPC, CMTM6, NKX2-1, FAABTP, PC, PRKG1, HTR7,
MAL, SERPING1, EFNA2, DIS3, HSPB9, PEX11B, AP3S2, TIMP3, CA2, S100A10, SLC19A1, NME1, TIPARP, LCN2, ADCY7, MMD, TRPV6, HPCAL1, PPP3R1, NFATC3, EIF4B, ITGB1, RAN, PECAM1, SP1,
ARG2, CITED2, NR1H3, APAF1, ART3, PATJ, AGTRAP, GTF2IRD1, HSD17B11, RAPGEF4, RIOK3, NDUFV2, UBE2C, CARTPT, CKS1B, TUBB2A, CACNA1I, SUPT3H, WBP1L, MAN2B2, CDC42SE2, AMDHD2, ATG4B, RNF152, GPR39,
HSD17B2, CSF2, HTATIP2, SLC39A14, MVP, SLC17A7, GSDME, IGSF1, HDAC5, MACROH2A1, GPRC5B, MAP2K5, SFXN1, PSMC6, FDX1, CD4, ATP5MG, SYK, PHLDB1, GSTA3, CYP8B1, ATF6, GJB2, KRT17, NAP1L1,
APOA2, FMO3, IKZF4, TTLL10, CEP20, RTCB, CDC25A, ACSS2, PPIB, SLC7A7, RPS3A, LRG1, MEF2A, ARPC1B, PRKCG, PIP4K2A, ABHD1, TYK2, CAPZB, GABPA, LZTFL1, CNN2, TLR2, FAIM, FXR2,
CUEDC2, GRIA3, COL11A1, NCAM1, NEDD4L, TRMT10A, SLFN5, AGFG2, SERPINE2, CPPED1, BHMT, RHOB, SLC7A11, PDHB, IFI27, CMBL, NDUFS1, POU2F1, ALDH3A2, THY1, ARRDC3, MUC1, CKS2, BGLAP, ACSL1,
ATP5F1C, MAPK4, BCL6B, GMDS, UQCRB, BNIP2, TK1, FLT1, CCNE2, TGFBR1, SAT1, LRP1, RTN4, COL6A3, SMPD1, CDCA7, NPY1R, PLA1A, EIF1, PSMC3, HAO2, RPAIN, B4GALNT1, KIFC2, AQP3,
ZNF217, FNDC3A, CUBN, IL15RA, AMY2A, HP, PKLR, JAG1, SERPINH1, MCM3, TXNIP, SRXN1, PHLDA2, KLHL24, ATF5, EXO5, LPCAT3, SHMT2, PPFIBP1, SMTN, HRK, FBN2, ETV5, ENPEP, CCNL1,
CXCL12, ECH1, MARCKS, GNRH1, PMP22, BMP2, EEF2KMT, MDH1, PDCD4, PTEN, PTP4A1, GDF15, MT3, RRAS2, LSP1, SRGN, SYT7, WDR19, IGSF10, SLC66A1, BRAP, ITGB1BP1, NXPH3, VPS41, HEMK1,
LDB2, BTBD2, CBX7, CPM, COL5A3, GNAT1, KCNB1, PTER, CNTN1, ABHD14B, ATP2B1, HSD17B4, CYP51A1, RGS3, SHMT1, COL12A1, PGRMC1, CHEK2, MCM5, CDO1, ALCAM, HADHA, ACSL4, KLF6, CD81,
MPZ, TIMM17A, CTU2, DNAJC3, CALM3, SYT5, SFTPC, FAH, SORL1, PCSK1N, NGLY1, LIN7C, TXNDC16, PLXNB1, NRAP, STAM2, GPSM1, GSTA4, HSP90B1, TNFAIP6, EDNRA, AKAP12, CKM, CLMN, SLC25A33,
PSMD8, CDC14B, CHD2, HEXA, OSBPL1A, HIBCH, TUFM, NRN1, AXIN2, ATP6V1A, IRF9, SELP, APOC3, RACGAP1, RPSA, CYP26A1, KLF1, ZC3H13, ANGPTL6, PLS1, AREG, SDAD1, PKN2, ENPP5, RCOR1,
SERTAD4, PRRC2A, TPD52L1, ROCK2, TXNL1, SLC4A4, CYB5B, ADCY6, SLC25A30, ARL4D, ASGR1, STXBP1, NRIP1, SPTBN1, TRMT44, CCNI2, ABCB5, ZYG11B, GEMIN8, SLX1A, ZFAND6, SARAF, OLFML3, GNAQ, CSRP2,
ATRX, KLF2, ZFAND2A, SFPQ, CXCR4, TRAF5, ANKRD10, GPLD1, AACS, SMOC2, RAB4A, COX7B, LIN7B, DVL2, NTNG1, S100A6, SLCO4C1, AIF1L, EPG5, PTBP2, SUMF1, RIPOR2, SLC46A3, L3MBTL3, LYPLAL1,
SLC38A2, CHAT, DBI, OGT, PTGIS, SLC7A2, HSPH1, RPS19, TUBA4A, CD40, SCN1B, EGR4, SLC47A1, FLOT1, NUDT4, PDLIM2, ARHGEF3, MAG, PAK2, RAB30, HES1, LGALS3BP, ACKR3, GCG, CDC25C,
TBC1D10A, TIGD2, DNAJB14, ROGDI, DNAJC8, RRM1, TCF4, GRM3, SLC1A3, DENND2B, SLC6A20, PLCL1, EBPL, PHF1, NFX1, AGFG1, TLK2, SAMM50, DCUN1D4, SNX9, APOA4, MGMT, MT1G, NR2F1, SNAP25,
TOB1, GRB2, SYN2, OAS1, SLC12A3, SLC41A2, PROX1, EIF2A, MET, MGP, TRADD, GNB1, IRAK1, SRM, OCLN, CPS1, DES, KMT2C, AP3M1, CMTM5, NDUFB3, RNF6, ERP44, SOX13, PAK6,
TLDC2, FUBP1, SSR1, SLC7A8, TYRP1, SQOR, OAF, IFRD1, BCL6, KRT18, APEX1, SFRP2, PRIM1, ERCC4, SMAD1, SHH, MYH10, SYT9, CUL7, PCBP3, LAMTOR3, PMAIP1, FGA, SULT1E1, FADS1,
SLC25A37, NFYB, UBE2D3, ECM1, GNG11, RIDA, FGL1, NPPC, ENPP3, SMARCA2, PPM1A, RPS8, PSMA2, MX1, LARGE1, GNS, NIF3L1, PIK3IP1, CUX2, GYPC, TMTC4, NFKBIB, NTF3, RXRG, BDKRB2,
THRA, EIF2S1, GSS, PLTP, SMOX, ADH4, RNASEH2A, EFHD1, DAPK3, PDCD5, APRT, TCF3, NISCH, TJP2, GULOP, HES6, UGP2, ARHGEF7, COX7C, BLNK, PNPLA3, TUBA1A, MME, A2M

Gene set: Substance Withdrawal Syndrome
A substance-specific organic brain syndrome that follows the discontinuation of administration or use, or reduction in intake of an addictive substance, e.g. opioids, barbiturates and alcohol; amphetamines or similarly acting sympathomimetics; cocaine; nicotine; sedatives, hypnotics, or anxiolytics. Syndrome manifests with diverse, often painful physical and psychological symptoms, which include but not limited to intense drug craving, anxiety, depression, insomnia, nausea, perspiration, body aches, tremors, hallucinations, and convulsions. (Experimental Factor Ontology, EFO_0005800)
Link: http://ctdbase.org/detail.go?type=disease&acc=MESH:D013375
